Organism: Homo sapiens
Source: miEAA, miRWalk GO mature

microRNAs (1):
hsa-miR-335-5p

microRNA set: GO0035086 flagellar axoneme
